# HIVEP1 (HIVEP zinc finger 1)

Organism: Homo sapiens
Source: TFLink, small- and large-scale evidence

Targets (142):
- A3GALT2 (alpha 1,3-galactosyltransferase 2)
- AKR1C3 (aldo-keto reductase family 1 member C3)
- ALAS1 (5'-aminolevulinate synthase 1)
- ANAPC7 (anaphase promoting complex subunit 7)
- ANKRD31 (ankyrin repeat domain 31)
- ANP32E (acidic nuclear phosphoprotein 32 family member E)
- ATF7 (activating transcription factor 7)
- ATF7-NPFF (ATF7-NPFF readthrough)
- ATXN2L (ataxin 2 like)
- BBS4 (Bardet-Biedl syndrome 4)
- BPNT1 (3'(2'), 5'-bisphosphate nucleotidase 1)
- C1orf226 (chromosome 1 open reading frame 226)
- C20orf96 (chromosome 20 open reading frame 96)
- C5orf52 (chromosome 5 open reading frame 52)
- CCL15 (C-C motif chemokine ligand 15)
- CCL15-CCL14 (CCL15-CCL14 readthrough (NMD candidate))
- CCNH (cyclin H)
- CCNJL (cyclin J like)
- CFAP210 (cilia and flagella associated protein 210)
- CHURC1 (churchill domain containing 1)
- CHURC1-FNTB (CHURC1-FNTB readthrough)
- CLASP1 (cytoplasmic linker associated protein 1)
- CLDN12 (claudin 12)
- COL17A1 (collagen type XVII alpha 1 chain)
- COQ10B (coenzyme Q10B)
- COX7A2L (cytochrome c oxidase subunit 7A2 like)
- CSTF2T (cleavage stimulation factor subunit 2 tau variant)
- CXCL8 (C-X-C motif chemokine ligand 8)
- DCAF6 (DDB1 and CUL4 associated factor 6)
- DGKA (diacylglycerol kinase alpha)
- DUSP6 (dual specificity phosphatase 6)
- EEF1A1 (eukaryotic translation elongation factor 1 alpha 1)
- ENC1 (ectodermal-neural cortex 1)
- EPS15 (epidermal growth factor receptor pathway substrate 15)
- ERCC1 (ERCC excision repair 1, endonuclease non-catalytic subunit)
- FBXO16 (F-box protein 16)
- GPR160 (G protein-coupled receptor 160)
- GPR19 (G protein-coupled receptor 19)
- GSTA4 (glutathione S-transferase alpha 4)
- H2BC5 (H2B clustered histone 5)
- H3-3A (H3.3 histone A)
- H3C1 (H3 clustered histone 1)
- H4C1 (H4 clustered histone 1)
- HBP1 (HMG-box transcription factor 1)
- HECTD4 (HECT domain E3 ubiquitin protein ligase 4)
- HGSNAT (heparan-alpha-glucosaminide N-acetyltransferase)
- HHLA2 (HHLA2 member of B7 family)
- HIBADH (3-hydroxyisobutyrate dehydrogenase)
- HIGD2B (HIG1 hypoxia inducible domain family member 2B)
- HMGN4 (high mobility group nucleosomal binding domain 4)
- HOXA13 (homeobox A13)
- HOXB3 (homeobox B3)
- HOXB6 (homeobox B6)
- HSPA8 (heat shock protein family A (Hsp70) member 8)
- ID2 (inhibitor of DNA binding 2)
- IFT57 (intraflagellar transport 57)
- IL20RA (interleukin 20 receptor subunit alpha)
- INTS2 (integrator complex subunit 2)
- ITGA1 (integrin subunit alpha 1)
- KBTBD2 (kelch repeat and BTB domain containing 2)
- KLHL27 (kelch like family member 27)
- LARP4 (La ribonucleoprotein 4)
- LRIG3 (leucine rich repeats and immunoglobulin like domains 3)
- MARCOL (MARCO like)
- MEF2C (myocyte enhancer factor 2C)
- MICOS10 (mitochondrial contact site and cristae organizing system subunit 10)
- MICOS10-NBL1 (MICOS10-NBL1 readthrough)
- MRPL51 (mitochondrial ribosomal protein L51)
- MTHFS (methenyltetrahydrofolate synthetase)
- MTREX (Mtr4 exosome RNA helicase)
- NAIF1 (nuclear apoptosis inducing factor 1)
- NCAPD2 (non-SMC condensin I complex subunit D2)
- NDUFA9 (NADH:ubiquinone oxidoreductase subunit A9)
- NEMP1 (nuclear envelope integral membrane protein 1)
- NFKBIZ (NFKB inhibitor zeta)
- NSA2 (NSA2 ribosome biogenesis factor)
- NUDT6 (nudix hydrolase 6)
- OASL (2'-5'-oligoadenylate synthetase like)
- PABPC1 (poly(A) binding protein cytoplasmic 1)
- PARS2 (prolyl-tRNA synthetase 2, mitochondrial)
- PHOSPHO2 (phosphatase, orphan 2)
- PIP4K2B (phosphatidylinositol-5-phosphate 4-kinase type 2 beta)
- PJA2 (praja ring finger ubiquitin ligase 2)
- PKM (pyruvate kinase M1/2)
- PNISR (PNN interacting serine and arginine rich protein)
- POLR2M (RNA polymerase II subunit M)
- PPHLN1 (periphilin 1)
- PPIP5K2 (diphosphoinositol pentakisphosphate kinase 2)
- PPP2CA (protein phosphatase 2 catalytic subunit alpha)
- PSMD9 (proteasome 26S subunit, non-ATPase 9)
- PTGR2 (prostaglandin reductase 2)
- PTPRB (protein tyrosine phosphatase receptor type B)
- RABGGTB (Rab geranylgeranyltransferase subunit beta)
- RIMKLB (ribosomal modification protein rimK like family member B)
- RLF (RLF zinc finger)
- RNF145 (ring finger protein 145)
- RPL32 (ribosomal protein L32)
- RPL4 (ribosomal protein L4)
- RPS18 (ribosomal protein S18)
- SEMA3C (semaphorin 3C)
- SFPQ (splicing factor proline and glutamine rich)
- SH3D19 (SH3 domain containing 19)
- SH3RF2 (SH3 domain containing ring finger 2)
- SKP1 (S-phase kinase associated protein 1)
- SLC25A25 (solute carrier family 25 member 25)
- SLC3A2 (solute carrier family 3 member 2)
- SLC4A1AP (solute carrier family 4 member 1 adaptor protein)
- SNAPC5 (small nuclear RNA activating complex polypeptide 5)
- SNX3 (sorting nexin 3)
- SP110 (SP110 nuclear body protein)
- SPESP1 (sperm equatorial segment protein 1)
- SSH2 (slingshot protein phosphatase 2)
- STRIP1 (striatin interacting protein 1)
- SUB1 (SUB1 regulator of transcription)
- SUPT7L (SPT7 like, STAGA complex subunit gamma)
- SYNCRIP (synaptotagmin binding cytoplasmic RNA interacting protein)
- TARS1 (threonyl-tRNA synthetase 1)
- TBK1 (TANK binding kinase 1)
- TCERG1 (transcription elongation regulator 1)
- TENT5A (terminal nucleotidyltransferase 5A)
- TERF2 (telomeric repeat binding factor 2)
- TM7SF3 (transmembrane 7 superfamily member 3)
- TMEM260 (transmembrane protein 260)
- TMEM33 (transmembrane protein 33)
- TNFSF9 (TNF superfamily member 9)
- TP53 (tumor protein p53)
- TSEN2 (tRNA splicing endonuclease subunit 2)
- TSPYL4 (TSPY like 4)
- TTI2 (TELO2 interacting protein 2)
- UACA (uveal autoantigen with coiled-coil domains and ankyrin repeats)
- UFC1 (ubiquitin-fold modifier conjugating enzyme 1)
- USF1 (upstream transcription factor 1)
- USP30 (ubiquitin specific peptidase 30)
- USP38 (ubiquitin specific peptidase 38)
- USP8 (ubiquitin specific peptidase 8)
- VPS52 (VPS52 subunit of GARP complex)
- WDR74 (WD repeat domain 74)
- XPNPEP1 (X-prolyl aminopeptidase 1)
- ZBTB37 (zinc finger and BTB domain containing 37)
- ZCRB1 (zinc finger CCHC-type and RNA binding motif containing 1)
- ZNF207 (zinc finger protein 207)
- ZNF639 (zinc finger protein 639)
